Organism: Homo sapiens
Source: Orphanet rare diseases and associated genes

Associated genes (3):
- COL1A1 (collagen type I alpha 1 chain): disease-causing germline mutation(s), PMID:10739762
- COL5A1 (collagen type V alpha 1 chain): disease-causing germline mutation(s), PMID:15580559 PMID:22696272
- COL5A2 (collagen type V alpha 2 chain): disease-causing germline mutation(s), PMID:15580559 PMID:22696272

Disease: Classical Ehlers-Danlos syndrome
A rare inherited connective tissue disorder characterized by skin hyperextensibility, widened atrophic scars, and generalized joint hypermobility.
Identifier: ORPHA:287
Parent terms: is a Syndromic diaphragmatic or abdominal wall malformation; is a Ehlers-Danlos syndrome; is a Rare disease with dentinogenesis imperfecta; is a Syndromic diaphragmatic or thoracic malformation
